# RP11-1069G10.1

Organism: Homo sapiens
Source: miEAA, NPInter mature

microRNAs (3):
- hsa-miR-28-3p
- hsa-miR-494-3p
- hsa-miR-708-3p
